Kinase: PDK3 (pyruvate dehydrogenase kinase 3)
Species: Homo sapiens
Database: KEA3, HIPPIE library
Content: binding partners from HIPPIE

Interacting proteins (45):
- ACAD9 (acyl-CoA dehydrogenase family member 9)
- ACAP2 (ArfGAP with coiled-coil, ankyrin repeat and PH domains 2)
- APP (amyloid beta precursor protein)
- CCT2 (chaperonin containing TCP1 subunit 2)
- CCT3 (chaperonin containing TCP1 subunit 3)
- CCT4 (chaperonin containing TCP1 subunit 4)
- CCT5 (chaperonin containing TCP1 subunit 5)
- CCT6A (chaperonin containing TCP1 subunit 6A)
- CCT7 (chaperonin containing TCP1 subunit 7)
- CCT8 (chaperonin containing TCP1 subunit 8)
- CHCHD1 (coiled-coil-helix-coiled-coil-helix domain containing 1)
- CLPP (caseinolytic mitochondrial matrix peptidase proteolytic subunit)
- DLAT (dihydrolipoamide S-acetyltransferase)
- DLD (dihydrolipoamide dehydrogenase)
- DNLZ (DNL-type zinc finger)
- EGFR (epidermal growth factor receptor)
- EIF1AX (eukaryotic translation initiation factor 1A X-linked)
- ESR2 (estrogen receptor 2)
- FOXD4 (forkhead box D4)
- HDHD5 (haloacid dehalogenase like hydrolase domain containing 5)
- HLTF (helicase like transcription factor)
- HNRNPM (heterogeneous nuclear ribonucleoprotein M)
- HSCB (HscB mitochondrial iron-sulfur cluster cochaperone)
- HSPD1 (heat shock protein family D (Hsp60) member 1)
- JUN (Jun proto-oncogene, AP-1 transcription factor subunit)
- MGST3 (microsomal glutathione S-transferase 3)
- MRPL58 (mitochondrial ribosomal protein L58)
- NDUFS7 (NADH:ubiquinone oxidoreductase core subunit S7)
- PDHA1 (pyruvate dehydrogenase E1 subunit alpha 1)
- PDHA2 (pyruvate dehydrogenase E1 subunit alpha 2)
- PDHB (pyruvate dehydrogenase E1 subunit beta)
- PDHX (pyruvate dehydrogenase complex component X)
- PDK1 (pyruvate dehydrogenase kinase 1)
- PDK2 (pyruvate dehydrogenase kinase 2)
- PDK4 (pyruvate dehydrogenase kinase 4)
- SINHCAF (SIN3-HDAC complex associated factor)
- STAT5A (signal transducer and activator of transcription 5A)
- SUGT1 (SGT1 assembly cochaperone of MIS12 kinetochore complex)
- SYT12 (synaptotagmin 12)
- TCP1 (t-complex 1)
- TNIP2 (TNFAIP3 interacting protein 2)
- TRMT61B (tRNA methyltransferase 61B)
- UBD (ubiquitin like modifier D)
- UBR7 (ubiquitin protein ligase E3 component n-recognin 7)
- UTRN (utrophin)
